mitotic DNA replication
Canis lupus familiaris, Gene Ontology annotations

Any nuclear DNA replication that is involved in a mitotic cell cycle.

Identifier: GO:1902969
Synonyms: DNA replication involved in S phase involved in mitotic cell cycle; DNA replication involved in S-phase involved in mitotic cell cycle; mitotic cell cycle DNA replication; mitotic nuclear cell cycle DNA replication
Parent terms: is a nuclear DNA replication; is a mitotic cell cycle process
Child terms with annotated genes: mitotic DNA replication initiation (5); mitotic DNA replication preinitiation complex assembly (1); DNA strand elongation involved in mitotic DNA replication (2); Okazaki fragment processing involved in mitotic DNA replication (1); DNA synthesis involved in mitotic DNA replication (1); mitotic DNA replication maintenance of fidelity (1); mitotic DNA-templated DNA replication (1)
Aspect: biological process
Evidence codes: IBA biological aspect of ancestor; IEA electronic annotation

Genes annotated directly (2):
- MCM6 (minichromosome maintenance complex component 6): involved in, IBA; IEA
- PCNA (proliferating cell nuclear antigen): involved in, IEA

Further genes annotated to more specific terms (12):
LIG1 TK1 RECQL5 MCM2 MCM4 A0A8I3S3G2 GINS3 CDC45 GINS1 POLA1 MCM3 RAD51
